acetylcholine-gated channel complex
Danio rerio, Gene Ontology annotations

A homo- or hetero-pentameric protein complex that forms a transmembrane channel through which ions may pass in response to acetylcholine binding.

Identifier: GO:0005892
Synonyms: nicotinic acetylcholine-gated receptor-channel complex
Parent terms: is a monoatomic ion channel complex; is a plasma membrane signaling receptor complex
Aspect: cellular component
Evidence codes: IBA biological aspect of ancestor; IDA direct assay; IEA electronic annotation; IMP mutant phenotype

Genes annotated directly (6):
- chrna1 (cholinergic receptor nicotinic alpha 1 subunit): part of, IDA PMID:22580045; IMP PMID:22674269; IBA
- chrna10b: part of, IEA
- chrnb1l (cholinergic receptor, nicotinic, beta 1 (muscle) like): part of, IDA PMID:22580045; IEA
- chrnb4 (cholinergic receptor nicotinic beta 4 subunit): part of, IDA PMID:22580045; IBA
- chrne (cholinergic receptor, nicotinic, epsilon): part of, IDA PMID:22580045; IBA
- chrng (cholinergic receptor, nicotinic, gamma): part of, IDA PMID:22580045; IBA

Genes annotated directly: part of, IBA (6):
- chrna11 (cholinergic receptor, nicotinic, alpha 11)
- chrna2b (cholinergic receptor nicotinic alpha 2b subunit)
- chrna4a
- chrna8 (cholinergic receptor, nicotinic, alpha 8)
- chrnb2 (cholinergic receptor, nicotinic, beta 2)
- chrnb5a (cholinergic receptor, nicotinic, beta 5a)
